ubiquitin-protein transferase inhibitor activity
Rattus norvegicus, Gene Ontology annotations

Binds to and stops, prevents or reduces the activity of a ubiquitin-protein transferase.

Identifier: GO:0055105
Parent terms: is a enzyme inhibitor activity; is a ubiquitin-protein transferase regulator activity
Child terms with annotated genes: ubiquitin ligase inhibitor activity (18)
Aspect: molecular function
Evidence codes: IBA biological aspect of ancestor; IEA electronic annotation; ISO sequence orthology; ISS sequence or structural similarity

Genes annotated directly (4):
- Cdkn2a (cyclin-dependent kinase inhibitor 2A): enables, ISO
- Glmn (glomulin, FKBP associated protein): enables, IBA; IEA; ISO
- Otub1 (OTU deubiquitinase, ubiquitin aldehyde binding 1): enables, ISS; ISO
- Park7 (Parkinsonism associated deglycase): enables, ISO

Further genes annotated to more specific terms (17):
- Limk1 (LIM domain kinase 1)
- Rpl37 (ribosomal protein L37)
- Bag5 (BAG cochaperone 5)
- Rpl37l1 (ribosomal protein L37-like 1)
- Rpl5 (ribosomal protein L5)
- Fbxo43 (F-box protein 43)
- Fbxo5 (F-box protein 5)
- LOC120097744 (60S ribosomal protein L37-like)
- Rpl11 (ribosomal protein L11)
- Rpl37l2 (ribosomal protein L37 like 2)
- Rps15 (ribosomal protein S15)
- Rps20 (ribosomal protein S20)
- Rpl37l4 (ribosomal protein L37 like 4)
- Cd83 (CD83 molecule)
- Htra2 (HtrA serine peptidase 2)
- Rpl23 (ribosomal protein L23)
- Rps7 (ribosomal protein S7)
